GO term: rRNA metabolic process
Species: Danio rerio
Database: Gene Ontology annotations
Description: The chemical reactions and pathways involving rRNA, ribosomal RNA, a structural constituent of ribosomes.
Identifier: GO:0016072
Synonyms: rRNA metabolism
Parent terms: is a RNA metabolic process
Child terms with annotated genes: rRNA processing (87); rRNA transcription (8); rRNA catabolic process (7)
Aspect: biological process
Evidence codes: ISS sequence or structural similarity

Genes annotated directly (1):
- heatr1 (HEAT repeat containing 1): acts upstream of, ISS

Further genes annotated to more specific terms (98):
aatf, bms1, bop1, brix1, c1d, chd7, dcaf13, ddx10, ddx11, ddx21, ddx52, ddx55, dimt1l, dis3, dis3l, dkc1, eif6, esf1, exosc1, exosc10, exosc2, exosc5, exosc6, exosc9, fbxw11a,
fdxacb1, ftsj3, gar1, gnl3, gtf3c2, gtf3c5, imp3, kdm2bb, kri1, las1l, lsm6, ltv1, lyar, mak16, mettl25b, mettl5, mphosph10, mrm1, ngdn, nhp2, nob1, noc4l, nol10, nol11, nol6,
nol9, nop10, nop2, nsa2, nsun5, nsun6, nucleolin, pak1ip1, pdcd11, pes1, pih1d1, pih1d2, pin4, polr1a, pop5, rbfa, rexo1, rexo4, riok2, rnaset2, rpf1, rpl35, rps21, rps28, rps7,
rpusd1, rpusd2, rpusd4, rrp1, rrp15, rrp36, rrp8, rrp9, sde2, si:dkey-251i10.3, taf1b, tfb1m, tsr1, tsr2, urb1, utp15, utp23, utp25, wdr12, wdr18, wdr36, xrn1, zgc:152968
